Organism: Homo sapiens
Source: ChEA3 tissue library, endocrine glands
Content: genes co-expressed with the factor in samples of this tissue

Co-expressed genes (300):
KLF17P2, MORN5, RAPGEF5, NLRP5, RCAN1, EPB41L3, SYT12, GCM2, PLCB1, STEAP3, POU2AF2, RAB15, SLC36A1, SYCP2L, LRRC61, CD59, ESRRG, TMED10P2, KIAA1549L, ZBED10P, PTH, LOC102723475, RP1-128M12.3, CASR, CD4,
CXCL16, PCDHAC2, GREM2, ALDH3B2, AC006994.3, CFAP95, TM4SF5, PTPN23, VDR, FBLN1, CRACD, IPMK, CGN, KIF13B, PDZD8, ARHGEF37, PTN, MGAT4A, BX842568.1, TDRKH, VMO1, ADGRG2, KLHDC7B, PPM1H, PCDHAC1,
SLC7A7, RNF217, SIX1, SLC6A1, BSPRY, CD109, GPR88, TNFRSF18, FRMPD4, CLEC2L, ACSL3, GLS, MBP, ATP6AP2, MICOS10-NBL1, PVALB, EPHA1, PLCL1, MCC, EMX1, TINF2, RP11-696F10.1, SPTB, CH507-210P18.3, ADAM23,
DHRS7, TNFSF10, GATA3, LRRC10B, PLA2G4A, MYO5A, GLTPD2, MAP7, TMEM61, FAM107B, CCDC86, KRT40, BUD13P1, RNF225, HSPA2, AC013461.1, CISD1, NUCB2, PGM5P4, TC2N, INPP1, ARHGAP44, MYBPC2, KCNJ13, PAX1,
SYK, RP11-651K21.1, FOXL2, UPK3A, PRLR, EFCAB14, MAFB, DCTN1, CLTRN, CLIC6, CHDH, SMKR1, KANSL1L, RD3L, ID2, HSPB8, SGK1, EPHA7, ATP1B1, NUCB1, RP11-1223D19.5, ERP29, OSGIN2, GAD1, TBC1D1,
RAB19, GPR160, STXBP5, ESPN, KRT39, RCBTB1, ROR2, RP11-407N17.3, SIGLEC5, RTN1, LRP10, RAB11FIP5, CADM4, CXCL10, EPOP, ANKRD34B, FAM25C, EI24, CFAP144, RP11-730A19.9, ZC4H2, DOP1B, SLC7A8, FILIP1L, MYO6,
GCNT1, ARF3, CAB39L, ISYNA1, AHCYL1, STT3A, KL, CDC50A, WWP1, PLA1A, DENND1C, ENDOD1, PRSS21, AP000322.53, CH507-396I9.3, IGFL3, IRX3, IL17RD, ENPEP, DCAF12L2, ANXA7, GPX2, S100A11, BX842568.2, EHF,
RAB17, FBP1, AC079325.6, DNAH11, PALLD, GUCY1B1, PACS1, ZNF664, DENND2D, SLC4A2, PTPRD, MAGEB17, LYNX1, EPN3, ABCG4, TPSP2, SLC17A5, GBP2, SEPTIN5, CFB, COBL, XXBAC-BPG116M5.17, ATP7B, FMO5, DSC2,
CTD-2547E10.3, EEIG1, SOCS2, OR56B4, HMGXB3, GMIP, FBXO2, AMOT, RP11-420K14.3, POU2F3, ZMYND15, RIMS3, CHRNA4, MSS51, RLN1, TAPBP, ROR1, SREBF2, RALB, YPEL2, C10orf71, TIGD4, IGFL1, LACC1, HMCES,
LYPD6B, MLLT6, H1-0, WI2-1896O14.1, TAB3, ACTN4, AC004004.2, LRFN5, TNIP1, EYA2, PRSS22, HDGFP1, HSFX1, RP11-712B9.5, NCKIPSD, GAREM2, HCG4P3, ARL6, HLA-A, WDTC1, STK38L, ATP5PBP5, SPOCK3, SPTBN2, ALG1L12P,
ACVR1B, DMRT3, MSX2, KIF5B, AC003682.17, DIRAS1, ENTREP2, GPR162, PDE4A, PAM, CTD-2331H12.5, B4GALNT3, ANO6, PLEKHB1, PIK3C2G, PGCKA1, OSTF1, PALM3, ITGAV, ETS2, TEAD2, PPME1, ABCG1, HMGA1P8, ZC3H13,
PTGES, CCDC160, SCRN1, UBE2CP2, NKAIN2, ACTN4P1, NDRG1, PHC1P1, TJP2, LRRFIP1, TMEM127, CTPS1, HOOK1, XXBAC-BPG248L24.10, TTC22, REXO2, ALCAM, RPS15AP36, PRKCG, CNTNAP5, DGKZP1, ACTR1B, PLEKHF1, RARRES2, RAB3GAP1

Transcription factor: DMRT2 (doublesex and mab-3 related transcription factor 2)
